Organism: Homo sapiens
Source: Enrichr library CCLE Proteomics 2020
Set type: proteins with high abundance in a cell line or tissue by mass spectrometry
Resource: https://portals.broadinstitute.org/ccle

Genes (1041):
AAMP, ABCB1, ABCF1, ABI1, ABLIM2, ABRACL, ACAP1, ACIN1, ACOT11, ACP1, ACSM3, ACTG1, ACTN2, ACYP1, ADAT2, ADGRE2, ADPRH, AFMID, AFTPH, AGAP2, AGFG1, AIF1, AK2, AKAP19, AKAP7,
AKAP8, AKT1S1, ALMS1, ALPK2, ALX4, AMPD2, AMPH, ANAPC16, ANK1, ANKLE1, ANKRD36C, ANKRD49, APBB1IP, APOBR, APOC2, APOC3, ARHGAP15, ARHGAP22, ARHGAP25, ARHGAP27, ARHGAP30, ARHGAP6, ARHGAP9, ARHGDIB, ARHGEF1,
ARHGEF6, ARID3B, ARK2N, ARL6IP4, ARMCX5, ARPC2, ARPP19, ARRB1, ARRB2, ASF1A, ASMTL, ASNSD1, ATF1, ATF2, ATG3, ATP5F1D, ATP5IF1, ATP8A1, ATXN2, ATXN2L, ATXN3, ATXN7L3, BABAM1, BACH1, BAG4,
BANF1, BCAN, BCAS2, BCL10, BCL2L11, BCL7C, BID, BIN1, BIN2, BIRC5, BKGD, BLOC1S3, BLOC1S4, BLOC1S5, BLTP3B, BMERB1, BMP2K, BMP7, BOC, BSDC1, BTF3, BTF3L4, BTK, BUB1, C11orf96,
C12orf57, C15orf40, C16orf54, C19orf25, C1orf122, C1orf174, C1orf50, C1orf52, C1orf53, C2, C2CD2L, C3orf52, C9orf78, CA1, CA13, CA3, CAAP1, CABIN1, CAD, CALB2, CALM2, CALML3, CAPNS1, CAPZA1, CARD6,
CARD8, CARMIL2, CASC3, CASKIN2, CBFA2T3, CBFB, CBL, CBX3, CCDC124, CCDC150, CCDC174, CCDC25, CCDC28A, CCDC28B, CCDC9, CCS, CCSAP, CD2AP, CD33, CD37, CD4, CD82, CD84, CD86, CDC26,
CDC37, CDC42, CDCA3, CDIN1, CDKN1C, CDKN2C, CDKN2D, CDV3, CELF2, CEP44, CFLAR, CFP, CHCHD5, CHEK1, CHEK2, CHMP2B, CHMP4A, CHMP4B, CHMP4C, CHMP5, CHN2, CHTF8, CHTOP, CITED2, CKB,
CKM, CKS1B, CLEC11A, CLIC1, CLIC2, CLNS1A, CLTA, CLVS2, CMAS, CMIP, CMPK1, CMPK2, CMSS1, CMTM5, CNBP, CNOT3, CNRIP1, CNST, CNTNAP2, COA4, COA7, COMP, COPS5, COX5B, COX6B1,
CPN1, CPNE1, CRABP1, CRIP1, CRKL, CROCC, CRPPA, CRTC2, CRTC3, CSTB, CSTF2, CSTF2T, CTTNBP2, CUEDC2, CWC15, CWC27, CYB5R4, CYP11A1, CYTL1, CZIB, DAP, DAZAP1, DAZAP2, DBI, DCAF7,
DCP1A, DCPS, DCUN1D1, DDAH2, DDX3Y, DDX51, DENND1A, DENND4A, DENND4B, DEPDC5, DFFA, DIAPH1, DMTN, DNAAF2, DNAJA4, DNAJB1, DNAJC17, DNAJC24, DNAJC6, DNAJC8, DNAJC9, DNM3, DNMT3B, DOK1, DOK2,
DOK3, DPF3, DPY30, DR1, DRAP1, DUSP23, DUT, DYNLRB1, DYRK1A, DYRK1B, E4F1, EDC3, EDNRB, EEF1B2, EEF1D, EEF1E1, EIF1AD, EIF2B3, EIF3J, EIF4B, EIF4EBP1, EIF4H, EIF5B, EIPR1, ELAC1,
ELF1, ELMO1, ENO1, ENOPH1, ENSA, ENY2, EPB41, EPS15, ERH, ESAM, ESD, ETS1, EVL, EXOC6, F2, F9, FABP5, FAF1, FAH, FAM117A, FAM117B, FAM133A, FAM221A, FAM222B, FAM53B,
FARSB, FAU, FBH1, FBXL12, FBXO42, FCGR2A, FDX2, FERMT3, FES, FGFR1OP2, FHL3, FHOD1, FIP1L1, FKBPL, FLI1, FLT3, FNTA, FNTB, FOXJ3, FOXO3, FRG1, FRRS1, FUBP1, FXN, FYB1,
GAB1, GABPB1, GALK2, GART, GATA1, GATA2, GBP4, GCSAML, GDPD1, GEMIN2, GFI1, GFI1B, GIGYF2, GINS3, GIPC3, GLMN, GLRX3, GLRX5, GMFB, GOLGA8H, GOLGA8O, GORASP2, GPALPP1, GPANK1, GPATCH11,
GPBP1, GPBP1L1, GPN2, GRAP2, GRB2, GSDMD, GSE1, GSTM1, GTF2H5, GUCY1B1, GYPA, HAUS2, HAUS6, HAUS7, HAUS8, HBA1, HBE1, HBG1, HBQ1, HBS1L, HBZ, HCK, HCLS1, HDAC10, HDGF,
HEBP2, HELB, HEMGN, HEMK2, HENMT1, HEXIM1, HEXIM2, HIPK1, HLA-DRB4, HMBS, HMG20A, HMGB2, HMGN1, HMGN3, HMGN5, HNRNPAB, HNRNPD, HNRNPDL, HOOK2, HOXB9, HOXD13, HPGD, HPX, HSP90AB1, HYI,
ICAM2, ICAM5, IFI27L2, IFRD2, IGFLR1, IKBKG, IKZF2, IKZF3, IL16, ILKAP, ILRUN, ING4, INPP5B, INPP5D, IQCB1, IREB2, IRF2, IRF5, ISOC1, ISYNA1, ITGA2B, ITPA, ITPR1, ITSN2, JAK2,
JAK3, JPT1, JPT2, KAT8, KAZN, KBTBD8, KCNAB2, KCNK6, KCNQ5, KCTD20, KDM4C, KDM6B, KDM8, KEAP1, KHDC4, KHSRP, KIAA1143, KIF2A, KIF2C, KIT, KLF1, KLF16, KLHL24, KMT2D, KNSTRN,
KPNA3, KPNB1, KSR1, KSR2, LAIR1, LAMTOR5, LAPTM5, LARP4B, LAT, LCA5, LCP2, LDB1, LENG1, LHPP, LILRB4, LIN28B, LIN52, LMCD1, LRRC25, LRRC32, LSM1, LSM14B, LSM5, LSM7, LTBP1,
LTF, LTN1, LYPLA1, LYPLA2, LYSMD1, LYSMD2, LZIC, MAD2L1BP, MAML3, MAP4K2, MAP7, MAPK14, MAPKAPK3, MAPRE1, MAPRE2, MASP2, MAST4, MAT2A, MAX, MBNL1, MCFD2, MCM2, MCM3, MCM5, MCM6,
MCM7, MCPH1, MCRIP1, MCRIP2, MDP1, MEAF6, MED28, MED9, MEF2A, MEF2C, METTL18, METTL21A, MEX3B, MFAP1, MFAP5, MID1IP1, MIEN1, MINDY3, MKNK1, MLIP, MLLT10, MLLT11, MLST8, MND1, MNT,
MORC3, MPI, MPIG6B, MPLKIP, MRGBP, MRPL12, MSRA, MTHFR, MTPN, MTRFR, MTSS1, MVB12A, MYB, MYBL2, MYG1, MYL12A, MYL4, MYO18B, MYO1F, MYO7A, MZT1, NAA38, NAA50, NAALAD2, NAF1,
NAP1L1, NAPRT, NASP, NBEAL2, NCALD, NCAPD2, NCAPG, NCAPH, NCF1B, NCKAP1L, NCKAP5L, NCOA1, NCOA6, NCOA7, NDRG3, NDUFS6, NDUFS8, NDUFV3, NEDD8-MDP1, NELFE, NFATC3, NFE2, NFKBIA, NFKBIE, NFYA,
NHEJ1, NHERF1, NKAPD1, NMNAT3, NMT1, NOP10, NOPCHAP1, NPL, NRGN, NSMAF, NT5C, NTAQ1, NUDC, NUDCD2, NUDT1, NUDT4, NUDT5, NUFIP1, NUFIP2, NUP43, NUP50, NUTF2, OBI1, OGFOD2, OSTF1,
OTUD6B, OTX1, PABIR1, PAFAH1B2, PAK2, PAPPA2, PARK7, PARVG, PBDC1, PCM1, PCMT1, PCNP, PCNT, PCTP, PDCD5, PDLIM5, PDRG1, PDZD8, PEAR1, PEBP1, PECAM1, PEPD, PER3, PEX19, PFDN2,
PFDN4, PFDN6, PFKFB4, PFKL, PFN1, PHACTR4, PHF5A, PIH1D1, PIK3CG, PIKFYVE, PIM1, PIN1, PIN4, PITHD1, PITX1, PJA2, PKN1, PKNOX1, PLA2G2D, PLCB2, PLCXD1, PLEK, PLEKHO2, PLPBP, PMF1,
PMF1-BGLAP, PNP, PNPO, POLD4, POLR1C, POLR1D, POLR1G, POLR2F, POLR2I, POLR2J, POLR2K, POLR2M, POLR3K, PPCDC, PPHLN1, PPIE, PPIF, PPIH, PPIL3, PPM1G, PPP1R11, PPP1R2, PPP1R8, PPP2CA, PPP3R1,
PPP3R2, PPP5C, PPP6R1, PQBP1, PRCC, PRF1, PRG2, PRKAB1, PRKCQ, PRKD2, PRMT2, PRMT2IP, PROSER3, PRPF38B, PRR3, PRRC2A, PRRC2C, PRRX1, PSD4, PSIP1, PSMB10, PSMB9, PSMD9, PSME3IP1, PSRC1,
PSTPIP2, PTER, PTGES3, PTMA, PTP4A2, PTP4A3, PTPN18, PTPN6, PTPN7, PTPRC, PTRHD1, PTTG1, PUDP, PUM2, PYM1, QRICH1, QTMAN, R3HCC1L, R3HDM2, RAB27B, RAB3IP, RAB44, RAB6B, RABEP2, RABIF,
RAC3, RAD51AP1, RAD51C, RAMAC, RANBP1, RANGRF, RAP1B, RAPGEF2, RAPGEF6, RASSF2, RASSF5, RBM8A, RBPMS2, RBX1, RCCD1, RCHY1, RECQL4, RETN, RFESD, RFX5, RFXAP, RGN, RGS14, RGS18, RHAG,
RHOG, RHOJ, RILP, RILPL2, RINL, RNASE2, RNASE6, RNASEH2C, RNF10, RNF113A, RNF115, RNF126, RNF146, RNF181, RNF220, RNF25, RNF4, RPE, RPL19, RPL29, RPL37, RPLP1, RPLP2, RPS12, RPS17,
RPS21, RPS25, RPS27A, RPS28, RPS5, RRP1, RRP15, RSRC1, RSRC2, RSU1, RTN1, RUNDC1, RUNX1, RUVBL2, RWDD4, RYBP, SAMSN1, SAP30, SAP30BP, SASH1, SCAF4, SCYL2, SEC13, SELENBP1, SELL,
SELP, SERBP1, SERPING1, SF1, SF3A2, SF3B2, SFXN2, SH3BGRL, SH3BGRL3, SH3BP1, SHANK3, SHFL, SIK3, SIKE1, SIPA1, SIRAL1, SKA1, SKA2, SKA3, SLAIN2, SLBP, SLC7A6OS, SMAD4, SMAD9, SMAP2,
SMARCAL1, SMG7, SMNDC1, SNAP23, SNCA, SNRK, SNRPA1, SNRPG, SNUPN, SNX3, SOD1, SP1, SP3, SPA17, SPAG7, SPC24, SPN, SPPL3, SRI, SRM, SRRM1, SRSF1, SRSF11, SRSF2, SRSF3,
SRSF9, SS18, SSBP3, SSBP4, ST13, STAM, STAP1, STAT3, STAT5A, STAT5B, STIP1, STK11, STK24, STK3, STK4, STMN1, STMN2, STMN4, STXBP5, STXBP5L, SULT1A3, SULT1C2, SULT1E1, SUMO2, SUMO3,
SVBP, SWSAP1, SYF2, SYNRG, SZRD1, TAB2, TAB3, TAF10, TAF15, TAGLN2, TAL1, TANK, TARS1, TBCA, TBCEL, TBK1, TBKBP1, TBPL1, TBXAS1, TCEA1, TCF12, TDP2, TEC, TERF2IP, TESMIN,
TEX2, TEX30, TFG, TFR2, TGDS, TGFB1I1, TGFBRAP1, TGIF2, THEMIS, THUMPD1, THYN1, TIMM8A, TIPIN, TJAP1, TLK2, TMA16, TMA7, TMED8, TMEM120B, TNIP1, TNNC2, TNRC6B, TNS1, TOE1, TOMM7,
TOPORS, TPCN2, TPI1, TPM3, TPM4, TPRKB, TPT1, TPX2, TRAF3IP3, TRAFD1, TRIR, TROAP, TRPC4, TSC22D4, TSEN2, TSHZ1, TTC1, TTC4, TUBA4A, TUT4, TXN2, TXNDC17, TXNDC9, TXNL1, UBA5,
UBA7, UBAP1, UBAP2, UBAP2L, UBASH3B, UBBP4, UBE2A, UBE2F, UBE2G1, UBE2G2, UBE2L6, UBE2M, UBE2V1, UBFD1, UBQLN1, UBQLN3, UBR1, UBXN7, UCHL3, UFM1, ULK3, UNC119, UNC13D, UNK, UPF2,
UPF3B, URI1, UROD, UROS, USP24, USP4, VASP, VAV1, VAV3, VGLL4, VPS8, VWA5A, WAS, WASF1, WASF2, WBP2, WBP4, WDFY4, WIPF1, WNK1, WT1, XK, YAF2, YARS1, YBX1,
YBX3, YOD1, YTHDF2, ZBTB39, ZBTB47, ZC3H15, ZC3H4, ZC3H8, ZEB2, ZFAND2B, ZFAND6, ZFP62, ZFPM1, ZKSCAN2, ZNF100, ZNF143, ZNF331, ZNF33A, ZNF385A, ZNF395, ZNF414, ZNF433, ZNF511, ZNF548, ZNF597,
ZNF609, ZNF667, ZNF670, ZNF710, ZNF738, ZNF76, ZNF787, ZNF830, ZNF92, ZNHIT3, ZNHIT6, ZNRF1, ZPR1, ZSCAN26, ZSCAN9, ZYX

Set: HEL9217 HAEMATOPOIETIC AND LYMPHOID TISSUE TenPx33
